GO term: cellular response to interleukin-4
Species: Mus musculus
Database: Gene Ontology annotations
Description: Any process that results in a change in state or activity of a cell (in terms of movement, secretion, enzyme production, gene expression, etc.) as a result of an interleukin-4 stimulus.
Identifier: GO:0071353
Synonyms: cellular response to IL-4
Parent terms: is a response to interleukin-4; is a cellular response to cytokine stimulus
Child terms with annotated genes: interleukin-4-mediated signaling pathway (7)
Aspect: biological process
Evidence codes: IDA direct assay; IEA electronic annotation; IEP expression pattern; ISO sequence orthology; ISS sequence or structural similarity

Genes annotated directly (26):
- Adamts13 (ADAM metallopeptidase with thrombospondin type 1 motif 13): involved in, IEA
- Alad (aminolevulinate, delta-, dehydratase): acts upstream of or within, IDA PMID:9798653
- Cdk4 (cyclin dependent kinase 4): acts upstream of or within, IDA PMID:8543804
- Coro1a (coronin, actin binding protein 1A): acts upstream of or within, IDA PMID:9798653
- Dcstamp (dendrocyte expressed seven transmembrane protein): involved in, ISS; IEA; ISO
- Fasn (fatty acid synthase): acts upstream of or within, IDA PMID:9798653
- Gata3 (GATA binding protein 3): acts upstream of or within, IDA (occurs in T cell) PMID:18997793 | involved in, IEP PMID:20696860; IEA
- Hsp90ab1 (heat shock protein 90 alpha (cytosolic), class B member 1): acts upstream of or within, IDA PMID:9798653
- Hspa5 (heat shock protein family A (Hsp70) member 5): acts upstream of or within, IDA PMID:9798653
- Impdh2 (inosine monophosphate dehydrogenase 2): acts upstream of or within, IDA PMID:9798653
- Keap1 (kelch-like ECH-associated protein 1): acts upstream of or within, IDA PMID:9798653
- Lef1 (lymphoid enhancer binding factor 1): involved in, ISO
- Mcm2 (minichromosome maintenance complex component 2): acts upstream of or within, IDA PMID:9798653
- Mir511 (microRNA 511): acts upstream of or within, IDA PMID:22832163
- Mrc1 (mannose receptor, C type 1): acts upstream of or within, IDA PMID:22832163
- Nfil3 (nuclear factor, interleukin 3, regulated): acts upstream of or within, IDA PMID:9798653
- Pml (promyelocytic leukemia): acts upstream of or within, IDA PMID:9798653
- Rpl3 (ribosomal protein L3): acts upstream of or within, IDA PMID:9798653
- Rplp0 (ribosomal protein lateral stalk subunit P0): acts upstream of or within, IDA PMID:9798653
- Rps2 (ribosomal protein S2): acts upstream of or within, IDA PMID:9798653
- Rufy4 (RUN and FYVE domain containing 4): involved in, IDA PMID:26416964; IEA; ISO
- Shpk (sedoheptulokinase): involved in, IDA PMID:22682222
- Tcf7 (transcription factor 7, T cell specific): involved in, ISO
- Tuba1b (tubulin, alpha 1B): acts upstream of or within, IDA PMID:9798653
- Xbp1 (X-box binding protein 1): involved in, IDA PMID:12612580
- Xcl1 (chemokine (C motif) ligand 1): involved in, IDA PMID:9013979

Further genes annotated to more specific terms (7):
- Jak1 (Janus kinase 1)
- Il4 (interleukin 4)
- Stat6 (signal transducer and activator of transcription 6)
- Il2rg (interleukin 2 receptor, gamma chain)
- Jak3 (Janus kinase 3)
- Il4ra (interleukin 4 receptor, alpha)
- Stat5a (signal transducer and activator of transcription 5A)
